Organism: Saccharomyces cerevisiae S288C
Source: Saccharomyces Genome Database phenotype annotations

Genes whose perturbation gives this phenotype (2):
- GEA1 (Arf family guanine nucleotide exchange factor GEA1): overexpression, classical genetics PMID:10198630
- SEC7 (Arf family guanine nucleotide exchange factor SEC7): overexpression, classical genetics PMID:10198630

Phenotype: resistance to chemicals: increased (brefeldin A)
Parent terms: is a resistance to chemicals: increased
